microRNA set: protein homotetramerization
Species: Homo sapiens
Database: miEAA, miRPathDB GO Biological process mature

microRNAs (2):
hsa-miR-125b-1-3p, hsa-miR-4638-3p
